MP_ABSENT_EYE_PIGMENTATION
Mus musculus, MSigDB 2026.2.Mm, Mammalian Phenotype Ontology

absence of melanin (pigment) in the eye either due to absent melanocytes or failure of melanin synthesis

Exact source: MP:0008480

Members (10):
- Tyr (tyrosinase)
- Bloc1s1 (biogenesis of lysosomal organelles complex-1, subunit 1)
- Oca2 (oculocutaneous albinism II)
- Fuz (fuzzy planar cell polarity protein)
- Slc45a2 (solute carrier family 45, member 2)
- Bloc1s2 (biogenesis of lysosomal organelles complex-1, subunit 2)
- Hps3 (HPS3, biogenesis of lysosomal organelles complex 2 subunit 1)
- Slc24a5 (solute carrier family 24, member 5)
- Mitf (melanogenesis associated transcription factor)
- Bloc1s6 (biogenesis of lysosomal organelles complex-1, subunit 6, pallidin)
